# microvillus

Organism: Aspergillus nidulans FGSC A4
Source: Gene Ontology annotations
Aspect: cellular component
Evidence codes: IBA biological aspect of ancestor

Thin cylindrical membrane-covered projections on the surface of an animal cell containing a core bundle of actin filaments. Present in especially large numbers on the absorptive surface of intestinal cells.

Genes annotated directly (1):
- myoA: is active in, IBA

Identifier: GO:0005902
Parent terms: is a actin-based cell projection
